# hyperphosphatasia with impaired intellectual development syndrome 1

Organism: Saccharomyces cerevisiae S288C
Source: Alliance of Genome Resources disease annotations
Evidence codes: IEA electronic annotation

A hyperphosphatasia with impaired intellectual development syndrome that has material basis in homozygous or compound heterozygous mutation in the PIGV gene on chromosome 1p36.

Associated genes (1):
- GPI18 (GPI-anchor transamidase GPI18): implicated via orthology, IEA based on PIGV (Hsa)

Identifier: DOID:0070433
Synonyms: GLYCOSYLPHOSPHATIDYLINOSITOL BIOSYNTHESIS DEFECT 2; GPIBD2; HPMRS1; HYPERPHOSPHATASIA WITH INTELLECTUAL DISABILITY SYNDROME 1; Hyperphosphatasia with Mental Retardation Syndrome 1; Mabry syndrome
Parent terms: is a hyperphosphatasia with impaired intellectual development syndrome; is a Hypertelorism; is a Glycosylphosphatidylinositol Deficiency
